Aortic Diseases
Homo sapiens, Harmonizome dataset CTD Gene-Disease Associations

Link: http://ctdbase.org/detail.go?type=disease&acc=MESH:D001018
Set type: disease
Association: gene-disease associations by manual literature curation
Measurement: association by literature curation

Genes (234):
MMP2 MMP9 RELA COL1A1 FAS TGFB1 BCL2 TNF TP53 BAX CYP1A1 EDN1 CASP3 KLF4 CCL2 CRP NFKB1 CAT IL6 NOS2 IFNG CASP9 FOS CTSB CSF2
PTGS2 EGFR NOS3 IL1B VEGFA JUN MAPK3 MAPK1 CDKN1B MYC AKT1 RB1 TFRC CDKN1A APEX1 DDIT3 AGT FN1 IGF1R HMOX1 CCND1 SOD2 NR4A1 IL10 HSPE1
BGLAP CTSH ACKR3 APP MCL1 EDNRA SERPINE1 EGR1 CDK4 PPARG LPL CDH1 NFKBIA BID CHEK2 TGFB2 ATF3 CXCR4 XBP1 GSR SOX4 PARP1 ID2 S100A10 CD44
FYN CDC25A HSP90AA1 EZR CALM1 BCL2L1 ADAM19 SOD1 TPP2 UCHL1 CYP1A2 GSTP1 RAF1 CYP3A4 ICAM1 CCNG2 HSPA5 SH3KBP1 HDAC1 VCAM1 CXCL8 MAP2K1 MGP NRP1 HDAC3
PON1 PLAT CD4 CASP8 NPPA CLU ALOX12 FASLG STAT3 PBX1 SREBF1 PSMB10 IGF1 TH FASN HDAC2 CASP2 RGS2 LDHA PTGS1 GPX2 THBS1 APOB HMGCR DUSP6
MAP2K2 GEM CCN1 TXNIP GPX3 EDNRB BDNF MAOA GPX1 CCL5 E2F1 BTG2 CTNNB1 POU5F1 LEP CD40LG ATM GATA6 CD14 SPP1 TIMP1 FABP4 CD74 EFNB3 SCD
ABCB1 CP CYP2E1 CASP1 GFAP NR3C1 ACIN1 NFE2L2 GSTA4 REN CD9 NOS1 FCHSD2 PTHLH ATF6 CCNB1 BCL2A1 EEF1A1 PRKCA SEC14L1 TNFRSF1A FAM20C MSH2 CYCS PRKAA1
ITGB3 PCNA MYH7 MKI67 IRX3 HIF1A MMP1 CD36 ATP1A1 CDC25B H2AX G6PD PLK2 IL1A NFATC4 ABCC3 BECN1 GSN VIM IL2RA FGF2 MAPK7 TNFRSF1B HRAS MPO
NOX4 HINT1 ITPR1 MCM2 UBE2C EIF2S1 ADIPOQ EEF2 MAP1LC3A ITGB2 CASP4 SLC16A1 CASP12 DTYMK TRIB2 SRSF3 NFE2L1 XRCC6 IGFBP5 PRNP EIF4G2 LGALS8 PRL PTH1R EIF3B
DRD2 HTRA2 TPP1 BNIP3 CSNK2A2 CDK2 PRKCB IL12B COL4A2
